Gene set: GOBP_REGULATION_OF_PROTEIN_LOCALIZATION_TO_CILIUM
Species: Homo sapiens
Database: MSigDB 2026.2.Hs, GO biological process
Description: regulation of protein localization to cilium
Exact source: GO:1903564

Members (13):
ARRB1, CCDC66, CCDC88A, CROCC, DRC4, DZIP1, EFCAB7, ENTR1, GDI2, GRK2, GSK3B, IFT27, LZTFL1
